# modulation of growth of symbiont involved in interaction with host

Organism: Homo sapiens
Source: Harmonizome dataset GO Biological Process Annotations
Set type: biological process
Association: gene-biological process associations from curated gene annotations
Measurement: association by literature curation

Any process that modulates the frequency, rate or extent of the increase in size or mass of an organism occurring in, on or near the exterior of its host organism. (Gene Ontology, GO_0044144)

Genes (16):
MBL2 CD36 IRF8 NOD2 IL10 LBP IL12B ELANE TIRAP TLR2 TNF MPO CAMP LTA IFNG CTSG

Link: http://amigo.geneontology.org/amigo/term/GO:0044144
